Compound: CHLORAMPHENICOL
Species: Homo sapiens
Database: Probes & Drugs

Targets (10):
- DRAA: antagonist
- TAS2R8 (taste 2 receptor member 8): agonist
- ALDH1A1 (aldehyde dehydrogenase 1 family member A1): biochemical pActivity 4.85
- CYP3A4 (cytochrome P450 family 3 subfamily A member 4): biochemical pActivity 4.97
- SKA: biochemical pActivity 6.01
- CD55 (CD55 molecule (Cromer blood group)): other
- TAS2R41 (taste 2 receptor member 41): agonist
- RPLP: inhibitor
- MARS2 (methionyl-tRNA synthetase 2, mitochondrial): cellular pActivity 5.1
- LEF: biochemical pActivity 4.5
